Organism: Danio rerio
Source: Gene Ontology annotations
Aspect: cellular component
Evidence codes: ISS sequence or structural similarity

Genes annotated directly (1):
- actb2 (actin, beta 2): located in, ISS

GO term: dense body
An electron dense body which may contain granules.
Identifier: GO:0097433
Parent terms: is a cellular anatomical structure; part of cytoplasm
